Organism: Saccharomyces cerevisiae S288C
Source: Gene Ontology annotations
Aspect: biological process
Evidence codes: IBA biological aspect of ancestor

Genes annotated directly (1):
- TPI1 (triose-phosphate isomerase TPI1): involved in, IBA

GO term: glyceraldehyde-3-phosphate biosynthetic process
The chemical reactions and pathways resulting in the formation of glyceraldehyde-3-phosphate, an important intermediate in glycolysis.
Identifier: GO:0046166
Synonyms: glyceraldehyde 3-phosphate biosynthesis; glyceraldehyde 3-phosphate biosynthetic process; glyceraldehyde-3-phosphate anabolism; glyceraldehyde-3-phosphate biosynthesis; glyceraldehyde-3-phosphate formation; glyceraldehyde-3-phosphate synthesis
Parent terms: is a glyceraldehyde-3-phosphate metabolic process; is a aldehyde biosynthetic process; is a organophosphate biosynthetic process; is a carbohydrate derivative biosynthetic process
